Organism: Aspergillus nidulans FGSC A4
Source: Gene Ontology annotations
Aspect: biological process
Evidence codes: IEA electronic annotation

Genes annotated directly (1):
- ANIA_10338 (putative amino acid transporter): involved in, IEA

GO term: L-serine transmembrane import into vacuole
The directed movement of L-serine into the vacuole across the vacuolar membrane.
Identifier: GO:0090516
Parent terms: is a L-serine transport; is a neutral amino acid transmembrane import into vacuole; is a L-alpha-amino acid transmembrane transport
